Transcription factor: tlf-1 (TATA box-binding protein-like 1)
Species: Caenorhabditis elegans
Database: TFLink, small- and large-scale evidence

Targets (80):
- sgo-1 (Shugoshin)
- gmps-1 (putative GMP synthase)
- cap-2 (F-actin-capping protein subunit beta)
- ttc-7 (TPR_REGION domain-containing protein;Tetratricopeptide repeat protein 7 N-terminal domain-containing protein)
- nrde-2 (Nuclear exosome regulator NRDE2)
- hsp-60 (Chaperonin homolog Hsp-60, mitochondrial;Heat shock protein 60)
- rps-19 (Small ribosomal subunit protein eS19)
- cct-5 (T-complex protein 1 subunit epsilon)
- larp-1 (La-related protein 1)
- vha-18 (putative V-type proton ATPase subunit H 1)
- hcp-4 (HoloCentric chromosome binding Protein)
- cyc-2.1 (Cytochrome c 2.1)
- rpl-35 (Large ribosomal subunit protein uL29)
- srpa-68 (Signal recognition particle subunit SRP68)
- tasp-1 (TASPase homolog)
- cyb-2.2 (Cyclin N-terminal domain-containing protein)
- ntl-11 (CCR4-NOT transcription complex subunit 11;uncharacterized protein)
- cdc-48.1 (Transitional endoplasmic reticulum ATPase homolog 1)
- unc-85 (putative histone chaperone asf-1)
- pfd-1 (putative prefoldin subunit 1)
- spcs-3 (Signal peptidase complex subunit 3)
- rpl-18A (Large ribosomal subunit protein eL20)
- iff-2 (Eukaryotic translation initiation factor 5A-2)
- aka-1 (FYVE-type domain-containing protein)
- eel-1 (HECT-type E3 ubiquitin transferase)
- rpi-2 (Protein XRP2)
- sqd-1 (RRM domain-containing protein)
- wip-1 (WH2 domain-containing protein)
- rpl-7A (Large ribosomal subunit protein eL8)
- ddp-1 (Mitochondrial import inner membrane translocase subunit Tim8)
- rpl-15 (Large ribosomal subunit protein eL15)
- ipla-6 (PNPLA domain-containing protein)
- egg-4 (Inactive protein-tyrosine phosphatase egg-4)
- pos-1 (RNA-binding protein pos-1)
- mif-4 (Macrophage migration inhibitory factor)
- srh-16 (Serpentine Receptor, class H)
- mcm-2 (DNA replication licensing factor MCM2)
- perm-1 (Epimerase domain-containing protein)
- pck-2 (Phosphoenolpyruvate carboxykinase)
- serp-1.1 (Stress-associated endoplasmic reticulum protein 2)
- clsp-1 (Claspin)
- mex-1 (C3H1-type domain-containing protein)
- ifet-1 (Translational repressor ifet-1)
- rps-23 (Small ribosomal subunit protein uS12)
- knl-3 (Kinetochore NuLl)
- lin-9 (Protein lin-9)
- set-21 (SET domain-containing protein)
- pcn-1 (Proliferating cell nuclear antigen)
- ints-4 (Integrator complex subunit 4/Protein SIEL C-terminal Ig-like domain-containing protein)
- fust-1 (RNA-binding protein FUS)
- rpb-11 (putative DNA-directed RNA polymerase II subunit RPB11)
- rga-3 (Rho-GAP domain-containing protein)
- nasp-2 (Tetratricopeptide SHNi-TPR domain-containing protein)
- rocf-1 (ZP domain-containing protein)
- mtcu-2 (Protein MTO1 homolog, mitochondrial)
- set-16 (PHD-type domain-containing protein)
- pgk-1 (putative phosphoglycerate kinase)
- gpr-2 (G-protein regulator 2)
- eef-1A.1 (Elongation factor 1-alpha)
- ubc-6 (UBC core domain-containing protein)
- skpt-1 (F-box domain-containing protein)
- hsr-9 (Protein hsr-9)
- cnk-1 (Connector enhancer of kinase suppressor of ras)
- dpm-3 (putative dolichol-phosphate mannosyltransferase subunit 3)
- mog-4 (putative pre-mRNA-splicing factor ATP-dependent RNA helicase mog-4)
- drr-2 (RRM domain-containing protein)
- eef-2 (Elongation factor 2)
- rfc-4 (Replication factor C subunit 4)
- atad-3 (ATPase family AAA domain-containing protein 3)
- puf-6 (Pumilio domain-containing protein 6)
- rps-3A (Small ribosomal subunit protein eS1)
- plrg-1 (Pleiotropic regulator 1)
- rpa-2 (Replication protein A C-terminal domain-containing protein)
- cct-8 (CCT-theta;T-complex protein 1 subunit theta)
- pqn-71 (Prion-like-(Q/N-rich)-domain-bearing protein)
- rpl-37A (Large ribosomal subunit protein eL43)
- rgr-1 (Mediator of RNA polymerase II transcription subunit 14)
- fbxb-58 (F-box associated domain-containing protein)
- rib-2 (Exostosin-like-3 homolog)
- tbb-1 (Tubulin beta chain)
